Organism: Mus musculus
Source: miEAA, NPInter mature

microRNAs (22):
mmu-miR-17-3p, mmu-miR-20b-3p, mmu-miR-615-3p, mmu-miR-130a-3p, mmu-miR-20a-3p, mmu-miR-125b-2-3p, mmu-miR-31-3p, mmu-miR-872-3p, mmu-miR-33-3p, mmu-miR-93-3p, mmu-miR-106a-5p, mmu-miR-1928, mmu-miR-221-3p, mmu-miR-301b-3p, mmu-miR-6383, mmu-miR-218-2-3p, mmu-miR-106b-3p, mmu-miR-295-3p, mmu-miR-222-3p, mmu-miR-291b-3p, mmu-miR-301a-3p, mmu-miR-448-3p

microRNA set: Sqstm1
